CAL51
Homo sapiens, Harmonizome dataset CCLE Cell Line Gene Expression Profiles

Set type: cell line
Association: gene-cell line associations by differential expression of gene across cell lines
Measurement: gene expression by microarray

High expression (277):
AKAP19, PREX2, HOXD4, SLC60A2, TRPC6, CALCRL, POU3F3, IDO2, STX18, SPRY1, LIPG, ZDHHC8BP, BCL9, COBLL1, PDPN, MSX1, HOXA10, PLBD1, GXYLT1, ITM2C, CA8, LEFTY1, PARD6B, CTTNBP2, TSHB,
SNX14, EFR3B, ZNF770, CASD1, TWSG1, ROBO2, PRODH, RIPK2, WDR91, ATL2, UTRN, LRP6, CEP162, SLC12A3, DDX4, OPRK1, KCP, BMPR1B, CCAR1, MTA2, MYL11, PDE3A, HIGD1A, NAA40, NHS,
PTAR1, SLC44A5, NR2F2, LOC100507311, PRMT9, ZBTB10, CTNNB1, MIER3, VPS54, ERBB4, LOC100129098, DAPK1-IT1, DACT2, SHROOM4, PTPRS, CLEC4F, PIK3R1, BBS5, SHROOM3, ZNF423, ZFX, SEMA3D, ZMYM4, NBN, COL26A1,
TMEM167A, QKI, MED14, HNRNPK, RTKN2, KCNC4, VLDLR, MOXD1, KDM3B, ID4, ERCC6L2, LPGAT1, OSGIN2, COQ2, FGFR2, NAB1, PRDM6, BEND3, NPHP3, MDK, WDR82, CYP1B1-AS1, ZNF749, HOXA-AS3, IFT88,
RASL12, ZNF69, MAP4K5, SOSTDC1, USP44, PTPRJ, ACAA2, SPATA42, NKTR, SCIN, DUSP21, FLJ21369, SETD1B, ADAM10, DDAH2, MECOM, PABPC4L, CYS1, LIN28A, NRTN, KRTAP3-3, TBX22, DGCR5, B3GALT1, MMP27,
FABP3, PTPRD, PRPF39, HOXB3, BBS4, KCTD6, GPR137C, FZD5, DECR1, FAT1, AMER1, ASRGL1, WDFY3, DDX3X, ZNF497, PTPN5, FOLR1, ADAMTSL3, LINC00472, SCN7A, LOC100505650, LHX9, GPC3, KRT24, PLS3,
HNRNPH1, SPRY2, MBOAT1, ZNF624, SMAD7, FRZB, GUCA1C, GYG2, TAS2R8, CA5B, ITM2B, ADCY6, DNAJB7, CASP2, PKP4, TCTN3, GRB14, SOST, KDM6A, ADGRL2, HYCC2, CEP78, MAP3K1, FAM169BP, RBBP4,
CILP, ADH1A, DLEU2, DCDC2, ALDH7A1, N4BP2, ATRX, ZNF618, NETO2, ADH1C, LYPD6, PRXL2B, TAS2R10, LTB4R2, JAG1, PRRX2, GCM2, WARS2, AQR, SUCLA2, PLEKHG4B, BTBD3, ARSD, VGLL4, PNMA8A,
MYOM1, DPPA2, PTPN13, ECHDC2, KLRA1P, PITPNM1, DGCR8, DGCR11, ZNF649, PAX2, PRTG, FGF18, GSTCD, SYNE2, CHD9, SOX17, XXYLT1, PCDH20, TNNC1, OGDHL, GCNT4, LOC100506354, RBM25, CCNJ, USP47,
LOC100287576, DDX17, CCDC150, ZNF678, GASK1A, PDGFD, MMP11, PUM1, PDS5A, PTGER2, SPAST, CMKLR1, SYNCRIP, TXNDC16, SLC16A10, CA2, DOCK1, ADAMTS8, TTC28, IQGAP2, COPG2, NR3C2, SPMIP10, STOX1, ZGRF1,
IFT38, BMPR1A, LDHAL6B, VCAN, LOC100505776, GNAI1, DNAAF9, SH3GL2, PRSS35, PKD2, CHD3, HIBCH, ARSL, WSCD2, UBTD2, PEG10, RHEX, DOK4, TEAD2, ZNF660, DPYD, HOXA11, CYP2C18, ZFP14, HOXD3,
MFAP2, CCDC50

Low expression (246):
PRB3, SYCE3, MLNR, CCKAR, LOC100289495, CHRD, RNASE3, SERPINA6, TTC9B, EPHA8, H2BC14, LNP1, ANO1, WBP2, UPB1, CALN1, DRD5, ZNF683, BTBD10, ADRB3, GPR68, MSC, PPP3CA-DT, CSF1R, SLAMF8,
LRTM1, LOC100129935, TMEM61, HSPA1B, DCTN2, PCDH12, ASPRV1, PTPRN, FXYD4, CCDC38, GPR35, DLEC1, RBP4, NRAD1, DSCAM, THAP7-AS1, DEFA4, KCNIP3, ACTL7B, SRPRA, RASIP1, NTNG2, CARD19, UTP11, RIIAD1,
PCDHGA9, DDA1, SV2B, SPACDR, CFAP45, CRNN, ZNF214, F7, TBC1D10A, TRAV40, TREML3P, ADGRB1, SALL3, NLRC3, PNLIPRP2, OXT, CD79A, SLC44A4, SECTM1, ZNF622, YRDC, AIFM3, LOC730098, DUSP8, AA06,
FAXDC2, CFAP161, ABCA17P, ATP6V1E1, TEX13B, NKD1, MC2R, LY6S-AS1, HSPA6, ZNF598, LINC00184, UBXN10, JAK1, SH3GL1P2, FSIP2, TRIM42, EIF2A, TFR2, PPP3CA, SNCAIP, SSUH2, KIRREL3, SLC5A2, MED10, DBH-AS1,
ARHGEF38, H1-9P, GDNF, IQCF1, HELZ2, RASD2, MYBPC3, SPACA4, ARC, ADAM8, ZFAND2A, ADRA2B, LOC100288123, CALML6, PFDN2, SPEF1, LOC100507670, TFAP4, MYH8, ANKRD55, PRM1, CHRDL2, SUPT4H1, USP40, MLXIPL,
FMO1, KCNC3, BANK1, LOC100506319, OR3A3, FGF6, GPRC5D, LILRA2, IFNL1, MRO, GPR173, FTHL17, GRK1, SOX18, SPATA3, LOC100507419, CELF4, KCNH6, ATP2A3, CLEC3B, ZAR1, CRYGD, TEPSIN, OBP2A, TRAV21,
NT5C, GCNT7, WFDC3, MLH1, GLT1D1, UCP3, AADACL2, PHF20, IGHV1-46, GSG1L, SERPINA1, DDX25, WDR93, SHD, RHBDL1, LOC100506895, NPB, SUPT3H, RTF2, GTSF1L, LYPLAL1, IGHE, SPI1, F13A1, LOC100507165,
B4GALNT3, PTGDR2, CEND1, UCN3, TPSG1, LOC375196, H2BC6, C9, C1orf74, CAMK4, POU1F1, TAGLN2, CPXM2, LEF1, IGHV1-2, CALML3, EVC2, SLC26A1, NEUROG1, SLC36A4, STX1B, CTRB2, SLC25A25, GRIN1, PAK3,
ANXA10, PDZD7, NRAP, PEX16, SLC6A5, NPM2, KRT73, SLC2A5, SLC52A1, NKX6-1, GJA10, RNF114, KRT34, MUC5B, LRFN1, CXCR5, CST6, ACTL10, C4BPA, NPAS4, RNASE1, TOGARAM1, EIF1, CRABP1, MAP3K13,
HLA-G, S100A9, ANKRD19P, KLK9, NPBWR1, GIMAP8, SOX2, CACNA1A, NXPH4, HUS1B, ALKBH6, NOTUM, GP9, MIR497HG, GRWD1, SLCO5A1, REG3G, STAMBPL1, ARTN, LOC100129476, SYT6
